# Horsepox virus HSPV020b (ankyrin repeats)

Organism: Homo sapiens
Source: Enrichr library Virus-Host PPI P-HIPSTer 2020
Set type: human proteins that interact, or are predicted to interact, with a virus or viral protein
Resource: http://phipster.org/

Genes (285):
PRKACA, UBC, ANKRD52, ANKRD33B, SLF1, LRRK2, CASP7, PRICKLE1, TUBB4B, ESPN, SHANK3, ABTB3, ANKRD33, TRPC7, PLK1, ANK3, ANKS6, ANKRD22, ESR1, TP53, ANKZF1, ANKRD66, ANKRD50, ANKRD36, HECTD1,
TUBB1, MAPK3, ANKRD20A5P, SRC, BANK1, TUBB2A, ANKRD35, CLIP3, ANKRD6, CSNK1A1, BARD1, GRB2, CTTNBP2, BRCA1, SHANK1, CASKIN2, ERBB2, ASB7, PHKG2, DGKI, TRIM28, ANKRD34C, ACAP3, TANC1, CDK1,
ANKMY2, KIDINS220, ANKRD30B, ANKRD54, USH1G, ANKRD18A, HSPA4, TUBA1A, ANKRD26P1, HACE1, NOTCH1, A8MQB9, PPP1R16A, ACAP1, ANKRD26, ZDHHC17, ASB13, TUBA8, AGAP5, ASB16, ASB4, CDKN2C, ILK, ANKRD34B, ANKRD20A2P,
POTEB, AGAP1, PRKAA1, ANKFY1, FANK1, GIT2, Q5T2P9, PPP1R12A, ANKRD7, PPP1R27, PPP1R12C, ANKRD1, ANKRD42, ANKAR, DAPK1, RELA, CASP3, TUBB, GRK5, A6NKZ8, KANK2, CDKN2A, ASB18, POTEE, ANKRD29,
TUBA4A, GABPB2, SQSTM1, FEM1C, ASB3, RBPJ, AGAP4, GSK3B, ANKRD10, BCOR, POTEI, NFKBIA, ESPNL, ASZ1, ANKRD13B, IBTK, RIPK4, ANKRD65, ASB5, ANKHD1, ANKIB1, ANKRD17, DCLK3, MIB1, CLPB,
TANC2, TNKS, ANKMY1, PPP1R12B, EGFR, SOWAHC, EHMT2, POTEJ, ANKRD49, ETS1, ANKLE2, STAT3, ANKRD60, NDUFA9, ASB12, ANK1, POTEB2, BCORL1, TEX14, POTEM, ASPG, ANKRD13A, LRRK1, CSNK1E, ANKRA2,
ANKRD20A4P, ANKRD18B, TUBA3E, FN1, POTEA, ANKRD46, TUBA3C, ANKEF1, ANKRD53, RAD23B, TUBA1B, NFKB2, ASB1, CDKN2D, ANKRD40, ANKRD23, A8MYG8, ANKRD61, ATM, OSBPL1A, ANKRD20A1, EP300, TRANK1, POTEF, CDKN2B,
SUMO2, ANKRD13C, NFKB1, MPHOSPH8, BCL3, TNKS2, GABPB1, MIB2, PLA2G6, ACBD6, CASKIN1, ANKDD1A, ANKRD24, POTEG, GPANK1, NFKBID, Q5SRD3, STK25, ZDHHC13, CAMTA1, CDK2, CAMTA2, MAPK1, POTEH, TRPC6,
PPP1R16B, FEM1A, ANKDD1B, ASB2, RPS3, NOTCH2, ASB6, NOTCH3, CDKL1, ANKRD39, FEM1B, ANKRD30A, ANKRD19P, ANKRD36B, CDK4, ANKRD2, TUBB6, TRPA1, INVS, LIMS2, RNASEL, ANKRD55, SUMO1, ABTB2, ABTB1,
ANKRD30BL, CDK6, ANKRD34A, ANKS1A, ANKK1, ANKRD28, PSMD4, ANKS4B, MAPK8, UBD, SOWAHD, ANKRD63, HSPA5, ASB10, ANKRD37, TNNI3K, ANKRD20A3P, ACAP2, TUBB2B, ASB15, TUBA1C, POTED, POTEC, TRPC1, ANKRD27,
ANKS3, ASB8, NUDT12, CASP9, BAG3, CASP8, ANKRD31, ANK2, RAI14, ASB11, EHMT1, PSMD10, TUBB8, ANKLE1, MAPK14, KANK1, ANKRD20A8P, EZR, NFKBIE, STAT1, KANK3, ASB14, ERBB4, UACA, PAK3,
ANKRD44, ANKRD9, AGAP7P, CDK5, AGAP2, KANK4, TUBB4A, ERBB3, ANKRD16, ANKRD36C
